Organism: Homo sapiens
Source: Harmonizome dataset Pathway Commons Protein-Protein Interactions
Set type: interacting protein
Association: protein-protein associations from low-throughput or high-throughput protein-protein interaction data
Measurement: association by data aggregation

Genes (128):
- ADGRV1 (adhesion G protein-coupled receptor V1)
- AIMP2 (aminoacyl tRNA synthetase complex interacting multifunctional protein 2)
- APC (APC regulator of Wnt signaling pathway)
- ARHGEF17 (Rho guanine nucleotide exchange factor 17)
- ARHGEF2 (Rho/Rac guanine nucleotide exchange factor 2)
- AXIN1 (axin 1)
- BACH1 (BTB domain and CNC homolog 1)
- BANF1 (barrier to autointegration nuclear assembly factor 1)
- BBS9 (Bardet-Biedl syndrome 9)
- BRAP (BRCA1 associated protein)
- CAMSAP2 (calmodulin regulated spectrin associated protein family member 2)
- CAMSAP3 (calmodulin regulated spectrin associated protein family member 3)
- CCDC77 (coiled-coil domain containing 77)
- CCNB1 (cyclin B1)
- CCNT1 (cyclin T1)
- CDC25B (cell division cycle 25B)
- CDC42EP1 (CDC42 effector protein 1)
- CDC6 (cell division cycle 6)
- CDK17 (cyclin dependent kinase 17)
- CELF1 (CUGBP Elav-like family member 1)
- CELF2 (CUGBP Elav-like family member 2)
- CHRM1 (cholinergic receptor muscarinic 1)
- CLASP2 (cytoplasmic linker associated protein 2)
- CROCC (ciliary rootlet coiled-coil, rootletin)
- CSNK1A1 (casein kinase 1 alpha 1)
- CSNK1D (casein kinase 1 delta)
- CSNK1E (casein kinase 1 epsilon)
- CTNNA1 (catenin alpha 1)
- CTNNB1 (catenin beta 1)
- DIAPH3 (diaphanous related formin 3)
- DYNLL2 (dynein light chain LC8-type 2)
- EIF4G2 (eukaryotic translation initiation factor 4 gamma 2)
- ELAVL1 (ELAV like RNA binding protein 1)
- ENKD1 (enkurin domain containing 1)
- ERI2 (ERI1 exoribonuclease family member 2)
- FAM110B (family with sequence similarity 110 member B)
- FLII (FLII actin remodeling protein)
- FRG1 (FSHD region gene 1)
- FYTTD1 (forty-two-three domain containing 1)
- FZR1 (fizzy and cell division cycle 20 related 1)
- GIPC1 (GIPC PDZ domain containing family member 1)
- GRIA4 (glutamate ionotropic receptor AMPA type subunit 4)
- GSK3B (glycogen synthase kinase 3 beta)
- H1-4 (H1.4 linker histone, cluster member)
- HERC1 (HECT and RLD domain containing E3 ubiquitin protein ligase family member 1)
- HIRA (histone cell cycle regulator)
- HLTF (helicase like transcription factor)
- HMMR (hyaluronan mediated motility receptor)
- HNF4A (hepatocyte nuclear factor 4 alpha)
- HNRNPF (heterogeneous nuclear ribonucleoprotein F)
- HNRNPH1 (heterogeneous nuclear ribonucleoprotein H1)
- HNRNPUL1 (heterogeneous nuclear ribonucleoprotein U like 1)
- HSD17B4 (hydroxysteroid 17-beta dehydrogenase 4)
- HSP90AA1 (heat shock protein 90 alpha family class A member 1)
- HSPA1B (heat shock protein family A (Hsp70) member 1B)
- HSPB1 (heat shock protein family B (small) member 1)
- IQCB1 (IQ motif containing B1)
- IQGAP3 (IQ motif containing GTPase activating protein 3)
- KIF20A (kinesin family member 20A)
- KLHL40 (kelch like family member 40)
- LAGE3 (L antigen family member 3)
- LARS1 (leucyl-tRNA synthetase 1)
- LRRFIP2 (LRR binding FLII interacting protein 2)
- MAGOH (mago homolog, exon junction complex subunit)
- MAP2 (microtubule associated protein 2)
- MATR3 (matrin 3)
- MSH6 (mutS homolog 6)
- MYBBP1A (MYB binding protein 1a)
- MYH2 (myosin heavy chain 2)
- NARF (nuclear prelamin A recognition factor)
- NOL8 (nucleolar protein 8)
- NPM1 (nucleophosmin 1)
- OGT (O-linked N-acetylglucosamine (GlcNAc) transferase)
- OTUD4 (OTU deubiquitinase 4)
- PCM1 (pericentriolar material 1)
- PCMTD2 (protein-L-isoaspartate (D-aspartate) O-methyltransferase domain containing 2)
- PDCD7 (programmed cell death 7)
- PHF5A (PHD finger protein 5A)
- PIMREG (PICALM interacting mitotic regulator)
- PLEC (plectin)
- POLR2A (RNA polymerase II subunit A)
- PPIH (peptidylprolyl isomerase H)
- PRPF3 (pre-mRNA processing factor 3)
- PTBP1 (polypyrimidine tract binding protein 1)
- PTBP2 (polypyrimidine tract binding protein 2)
- PTBP3 (polypyrimidine tract binding protein 3)
- PUF60 (poly(U) binding splicing factor 60)
- PUM1 (pumilio RNA binding family member 1)
- RALY (RALY heterogeneous nuclear ribonucleoprotein)
- RB1CC1 (RB1 inducible coiled-coil 1)
- RBM14 (RNA binding motif protein 14)
- RBM4 (RNA binding motif protein 4)
- RBMS1 (RNA binding motif single stranded interacting protein 1)
- RNPC3 (RNA binding region (RNP1, RRM) containing 3)
- RRP36 (ribosomal RNA processing 36)
- SACK1D (scaffolding CK1 anchoring protein D)
- SACK1H (scaffolding CK1 anchoring protein H)
- SACS (sacsin molecular chaperone)
- SCN3A (sodium voltage-gated channel alpha subunit 3)
- SETX (senataxin)
- SF3A1 (splicing factor 3a subunit 1)
- SF3B1 (splicing factor 3b subunit 1)
- SF3B2 (splicing factor 3b subunit 2)
- SNRNP48 (small nuclear ribonucleoprotein U11/U12 subunit 48)
- SRRM1 (serine and arginine repetitive matrix 1)
- STIP1 (stress induced phosphoprotein 1)
- SUGP2 (SURP and G-patch domain containing 2)
- SUPT16H (SPT16 homolog, facilitates chromatin remodeling subunit)
- TAF15 (TATA-box binding protein associated factor 15)
- TARDBP (TAR DNA binding protein)
- TCF20 (transcription factor 20)
- TENT4A (terminal nucleotidyltransferase 4A)
- TEX15 (testis expressed 15, meiosis and synapsis associated)
- TMEM33 (transmembrane protein 33)
- TMTC2 (transmembrane O-mannosyltransferase targeting cadherins 2)
- TP53 (tumor protein p53)
- TRIM21 (tripartite motif containing 21)
- TRIM33 (tripartite motif containing 33)
- UNC45A (unc-45 myosin chaperone A)
- UPF1 (UPF1 RNA helicase and ATPase)
- VIPAS39 (VPS33B interacting protein, apical-basolateral polarity regulator, spe-39 homolog)
- VPS33B (VPS33B late endosome and lysosome associated)
- XIRP1 (xin actin binding repeat containing 1)
- XPC (XPC complex subunit, DNA damage recognition and repair factor)
- XRCC5 (X-ray repair cross complementing 5)
- XRCC6 (X-ray repair cross complementing 6)
- YWHAH (tyrosine 3-monooxygenase/tryptophan 5-monooxygenase activation protein eta)
- ZMAT5 (zinc finger matrin-type 5)

Set: CDC14A
cell division cycle 14A. The protein encoded by this gene is a member of the dual specificity protein tyrosine phosphatase family. It is highly similar to Saccharomyces cerevisiae Cdc14, a protein tyrosine phosphatase involved in the exit of cell mitosis and initiation of DNA replication, suggesting a role in cell cycle control. This protein has been shown to interact with, and dephosphorylate tumor suppressor protein p53, and is thought to regulate the function of p53. Alternative splicing of this gene results in several transcript variants encoding distinct isoforms. [provided by RefSeq, Jul 2008] (NCBI Entrez Gene Database, 8556)
Link: http://www.ncbi.nlm.nih.gov/gene/8556
